REST (RE1 silencing transcription factor)
Homo sapiens, ChEA3 tissue library, lymphatic

Content: genes co-expressed with the factor in samples of this tissue

Co-expressed genes (300):
ANKRD17 WAPL ALMS1 ARFGEF1 CEP350 RNF169 KDM5A MED13 USP9X ZBTB34 MTPAP CD2AP ZNF148 KLHL24 CHD6 CTD-2339M3.1 GSK3B CRNKL1 PHF3 ZFX VIRMA ACVR2B KIAA1143 STAG1 NSD1
PBRM1 SNX27 KLK7 MGA CLEC5A ICE1 PIK3C3 HIVEP1 BLOC1S5-TXNDC5 ADNP BPTF RP13-644M16.5 NUP153 TRIP11 SP1 PRR14L KLHL8 DICER1 DCAF10 SCAF8 RP11-255H23.2 SIN3A SGPL1 CCDC6 KPNA4
RSF1 ITGB1P1 RANBP2 ERBIN H1-4 MLH3 DSP RP11-351I24.3 ITCH BAZ1B SMARCC1 ZNF260 UBR5 KLK6 NRIP1 PRKCI CEP97 RFX7 PPP1R14C LIN7C NIPBL SLC35D4 KIF2A SPON1 PLAGL2
RCOR1 TRPS1 ESR1 ZYG11B FBXL4 FBXL20 VCPIP1 H1-1 BBX IGLV3-10 ZNF644 ZNF252P DAPL1 NCOA6 ASH1L ERC1 M1AP BAG5 ATP11B CTC-260E6.7 RALGAPB UBE4B AP4E1 TGS1 FOLR1
KDM1A KLHL11 SETD2 WT1 CDYL CHD8 APPL1 PRKX GAB2 WNK1 CNOT1 UBXN7 STAM2 TOGARAM1 CPSF2 KCTD1 AFF1 CBX5 TET2 SLFN5 KDM3B TOP2B PUM1 AC019097.7 SBNO1
CTCFL LARP4B RB1CC1 KMT2C BRAF RC3H1 ZNF124 HMGN1P8 ZNF510 SCGB2A1 PTBP3 LNX2 KLK10 KLF7 RP13-644M16.1 GATAD2B ZBTB7C MTCYBP5 TMCC1 RPL7P14 CHML IGLJ3 BRD10 TRIM23 ZNF782
FBXO21 MTCO1P55 CLASP1 DDX18 PHF20L1 ZNF134 MOB1B AIG1P1 CTB-95B16.1 RNMT HMGB1P7 FAM47E FRS2 MED1 AC104058.1 CDC73 VPS13B TRBV26 USP34 SMAD4 ECT2 TULP4 MYO9A ESRP1 RAP2B
ARID2 ZNF675 PKP2 KANSL1L ZNF627 TSPYL3 ZBTB39 ZNF407 ANKIB1 OXSR1 ZBED6 AC090094.1 MLLT10 CIPC ASB7 CKAP5 KLK8 LAPTM4B TRIP12 ZBTB24 ICE2 KRTAP11-1 TMLHE ACAP2 ATXN3
TPR KLK13 PPP2R3A ZNF8 ZNF623 SCGB1D2 GTF3C3 KAT6A NEK4 ZNF93 OR9G3P ZNF776 PRRC2C MTR CCDC125 XRN1 TBC1D5 LCLAT1 IGLV5-45 ITGB8 MTRNR2L12 CAPRIN1 AC127070.1 BRWD1 SLC34A2
RBM27 NAPG SEC24B SAMD12 GTF2A1 SENP1 SP3 FXR1 TAF2 ZNF286A ZNF264 DTWD2 GID8 ZNF609 DDI2 GIGYF2 HEATR1 ZNF37A LAMC2 IGHV2-5 ZNF585A NF1 CCDC186 BRWD3 SMU1
INVS MTND5P30 MTCO2P12 ZNF398 DDX6 STARD7 MBTD1 OPA1 RAB22A CNOT2 ZNF507 USP25 GRAMD2A RP5-1100E15.4 TRAPPC8 ZNF217 IGKV2D-28 ATP7A AC002075.3 CHEK2P3 MED23 POU2F1 ZNF585B CPLANE1 MCM9
SLC25A3P1 MAN1A2 ATR TMEM41A DSG2 PIK3CA TASOR JMJD1C ST6GALNAC5 ELK4 MBD5 FAM110C ITPR2 EPG5 XPR1 PDS5A MRPL35P1 MTCO1P47 ETV6 IGKV1-17 USF3 KIDINS220 RP11-927P21.12 VPS35 RANBP9
